Organism: Rattus norvegicus
Source: Gene Ontology annotations
Aspect: biological process
Evidence codes: IEA electronic annotation; ISO sequence orthology; ISS sequence or structural similarity

Genes annotated directly (3):
- Ace (angiotensin I converting enzyme): involved in, ISO
- Pim1 (Pim-1 proto-oncogene, serine/threonine kinase): involved in, IEA; ISO
- Eif2ak2 (eukaryotic translation initiation factor 2-alpha kinase 2): involved in, ISS; ISO

Further genes annotated to more specific terms (10):
- Atxn1l (ataxin 1 like)
- Cxcl1 (C-X-C motif chemokine ligand 1)
- Irgm (immunity-related GTPase M)
- Kat7 (lysine acetyltransferase 7)
- Kitlg (KIT ligand)
- Mir221 (microRNA 221)
- Mir222 (microRNA 222)
- N4bp2l2 (NEDD4 binding protein 2-like 2)
- Thpol1 (thrombopoietin like 1)
- Tsc22d1 (TSC22 domain family, member 1)

GO term: regulation of hematopoietic stem cell proliferation
Any process that modulates the frequency, rate or extent of hematopoietic stem cell proliferation.
Identifier: GO:1902033
Synonyms: regulation of hemopoietic stem cell proliferation
Parent terms: is a regulation of stem cell proliferation
Regulates: regulates hematopoietic stem cell proliferation
Child terms with annotated genes: negative regulation of hematopoietic stem cell proliferation (4); positive regulation of hematopoietic stem cell proliferation (6)
